hsa-miR-5001-5p
Homo sapiens, DIANA-TarBase v9

Targets supported by PAR-CLIP (273):
FBXO34, TENT5C, RESF1, CIPC, TNRC6A, PIK3CG, SLAIN2, SESN1, ZFP36L1, ABHD10, SCARB1, ATP5MC2, SON, PUM1, DCAF16, CALCOCO2, PPTC7, BMPR1A, NFIB, AGO2, PCNX3, FHIP1A, ZFAND5, PRMT1, SMAD4,
HYCC1, NOP56, DUSP15, SIRT7, TRAF3, CDKN1A, PTGDR, PPP1CC, FEM1B, BMI1, RAB11A, H2AX, PXT1, ZNF91, PIM2, CCNL1, CDC23, LEMD3, NSD1, OSBP, LOC128125822, MAPK1IP1L, STRN4, FNDC3B, USP22,
PTCH1, DNHD1, MTA2, CCT3, SEC63, HDAC1, ZCCHC8, CUTC, UBR5, EIF4A1, RAPH1, KLF5, PAFAH1B1, GLG1, MED28, JADE1, USF3, TAOK1, THAP1, SLC11A2, CMTR2, ZC3H4, SMG1, AHNAK, VEZT,
INIP, ZNF609, TOMM6, NEK9, TOX4, HIST1H3B, RNF4, ZNF680, NAP1L4, BCLAF1, RNF38, EXT1, USP37, PAQR6, TMEM64, PIGF, IL2RB, FNIP1, SMAD3, ATL1, SASS6, MCL1, ADNP, WNK1, RPA2,
STIP1, IMPDH2, NFATC2IP, WEE1, TRAF6, PROSER3, FOSB, SPG11, CTDSPL2, GPBP1L1, ZNF12, BTG2, SBNO1, CSNK1G2, KMT2C, RNF213, XIAP, MCTP2, ASAP1, ADA, UBA3, SEC23A, ADD3, MDM2, ADNP2,
PCBP1, NUFIP2, CYP2R1, TRRAP, HERPUD2, AP1G1, C4orf46, ANGEL2, CDK6, MAX, ACIN1, FIZ1, MDC1, PIAS1, PYGO2, SRPK2, MICU1, ELF1, ZNF281, MTPAP, KRAS, ZFR, ORAI3, ZNF669, ORC2,
CAB39, RBAK, FOXP2, BAG6, MEF2C, LIG4, TRIM28, MIDEAS, RBM42, UBE2T, CASKIN1, ICMT, EIF4EBP2, HAUS5, TRIM32, WDR1, ATP6V0E1, NPTN, TIPARP, RPN1, KIF18B, CCDC90B, FLAD1, PHF3, TPM3,
TNRC6B, SLAMF7, TRAPPC14, OAS2, NCOA2, CAND1, PSMD10, ZNF207, CDKL5, IMMT, RNFT2, ANKRD28, SATB1, ME2, OPCML, ZNF143, TCERG1, NFRKB, FBXO10, ZNF208, FBXO11, PSMB5, TOGARAM1, KLHDC10, KDM5C,
CALCRL, PPP1R12A, SYNRG, NSD3, NCOA3, IRF9, ICE1, WAPL, KARS1, FAM222B, RELA, RYBP, LAMTOR1, CSNK1G1, COQ8A, CBX1, SF3A1, TSLIG2, SET, SRP54, SNX16, OGFRL1, CBX5, GNG5, PAFAH2,
NDRG3, MTHFD1, KDM2A, PKNOX1, VIRMA, ILF3, RBM10, FNBP4, ZKSCAN8, MAZ, MAPK1, RMND5A, PPP4R1, ERCC1, THOC2, NCOR2, PDHA1, RPP25L, MT-ND5, KAT6A, KIF5B, PPP4R3A, ERH, COPS2, VHL,
PRDM1, CREBBP, PIAS2, SLC49A4, TBC1D10B, LRIF1, ZBTB41, CCNG1, CAMSAP2, TRAPPC1, SLC35F5, RORA, TMEM256, ZNF267, GREB1, ANKRD50, FBXO41, LRRC1, SERINC3, VPS13D, KIF1B, TPK1, PRDM4
